GO term: methionine-tRNA ligase activity
Species: Homo sapiens
Database: Gene Ontology annotations
Description: Catalysis of the reaction: ATP + L-methionine + tRNA(Met) = AMP + diphosphate + L-methionyl-tRNA(Met).
Identifier: GO:0004825
Synonyms: methionyl-tRNA synthetase activity
Parent terms: is a aminoacyl-tRNA ligase activity
Aspect: molecular function
Evidence codes: IBA biological aspect of ancestor; IDA direct assay; IEA electronic annotation; NAS non-traceable author statement; TAS traceable author statement

Genes annotated directly (2):
- MARS2 (methionyl-tRNA synthetase 2, mitochondrial): enables, IDA PMID:15274629; TAS; IEA; IBA
- MARS1 (methionyl-tRNA synthetase 1): enables, IDA PMID:11714285; TAS PMID:8921912; TAS; IEA; 1 more

Complexes and other annotated entities (1):
- Multiaminoacyl-tRNA synthetase complex: enables, NAS PMID:32644155
